Disease: intrinsic asthma
Species: Homo sapiens
Database: Alliance of Genome Resources disease annotations
Description: A chronic asthma that is triggered by factors not attributable to allergies.
Identifier: DOID:9360
Synonyms: non-atopic asthma
Parent terms: is a chronic asthma
Child terms with annotated genes: environmentally induced asthma (6); exercise-induced bronchoconstriction (4); aspirin-induced respiratory disease (25)
Evidence codes: IAGP association of genotype and phenotype; IEP expression pattern

Associated genes (4):
- PKDCC (protein kinase domain containing, cytoplasmic): implicated, IAGP PMID:24407380
- DENND1B (DENN domain containing 1B): implicated, IAGP PMID:28668455
- PCDH1 (protocadherin 1): implicated, IAGP PMID:23050600
- CHIT1 (chitinase 1): marker, IEP PMID:20090309

Further genes annotated to more specific terms (33):
NOS2, TBX21, TBXA2R, PTGER2, HLA-DPB1, TAP2, CYSLTR1, CACNG6, HLA-DQB1, PTGER3, HLA-DOA, HLA-DRB1, PTGDR2, CTNNA3, HLA-DRB4, PTGER4, HSPA1B, HLA-DRB3, FANCC, HLA-DQA1, GC, TACR1, CCL5, ALOX5, HLA-E,
HLA-B, LTC4S, SPINK5, CYSLTR2, PTGIR, IL4, PTGS2, CCR3
